Abnormality of cardiovascular system morphology
Homo sapiens, DisGeNET, all sources

UMLS: C4049796
Class: Congenital Abnormality

Score 0.3 or more (2):
CDK8, FADD

Score 0.1 to 0.3 (172):
ZIC3, EZH2, FLNA, GATA4, GATA6, ZFPM2, ACTG2, NR0B1, ATP6V1B2, CHN1, CHRNA7, COL2A1, CTNND2, DCC, DHODH, DMPK, SLC26A2, DUSP6, EXT1, FANCA, FANCC, FANCD2, FANCE, FANCB, FBN1,
GPC4, FGD1, FGF8, FGFR1, FGFR3, FGFR2, FOXC1, FLII, FRA16E, FRG1, NR5A1, KDSR, GJA1, GJB3, GLI3, IGF2, ITPR1, ANOS1, KCNH1, KRAS, LIG4, LRP5, MAP3K1, MID1, NFIX,
NPHP1, OTX2, PAX3, PITX2, PTPN11, PEX5, RARB, RB1, DPF2, RET, RPS6KA3, SIM1, SMARCA2, SMARCA4, SMARCB1, SMARCC2, SMARCE1, SOX2, SOX3, SOX4, SOX9, SOX10, SOX11, SRY, VAMP7,
TACR3, TBX6, TRPS1, TWIST1, UBE3A, WT1, MKKS, RBM10, NAA10, ARID1A, ITGA8, EED, HESX1, FGF17, SEMA5A, TRIP11, HS6ST1, RECQL4, CHST3, TMEM94, ARNT2, MAFB, GPC6, CD96, SF3B4,
SEMA3A, EMG1, DEAF1, RAI1, SRCAP, PNPLA6, KCNQ1OT1, POLR3A, ZNF423, IQSEC2, RPGRIP1L, SMCHD1, ADNP, GRIP1, SUZ12, FLRT3, SIN3A, NSMF, TCTN3, PHGDH, FGF20, ANKRD11, PSAT1, TMEM216, TMEM138,
WWOX, RIPK4, IL17RD, BCOR, NSUN2, DYNC2I1, CHD7, WDR11, KLHL7, SMG9, ERGIC1, ARID1B, WDR35, CC2D2A, IFT80, DMRT3, PROK2, STRA6, NSD1, TMEM237, TMEM231, SRD5A3, DYNC2H1, GREB1L, FRAS1,
CEP290, FUZ, VANGL1, SPRY4, COL25A1, KISS1R, DYNC2I2, GJB4, PROKR2, ESCO2, BBS12, ASXL1, ARID2, TUBB, HYLS1, H19, CCDC141, SH3PXD2B, FREM2, KIF7, FEZF1, DUX4

Score below 0.1, mostly text-mined (24):
- ACVR1 (activin A receptor type 1)
- DVL1 (dishevelled segment polarity protein 1)
- ELN (elastin)
- EYA1 (EYA transcriptional coactivator and phosphatase 1)
- HSPA5 (heat shock protein family A (Hsp70) member 5)
- ISL1 (ISL LIM homeobox 1)
- JARID2 (jumonji and AT-rich interaction domain containing 2)
- LOX (lysyl oxidase)
- SMAD1 (SMAD family member 1)
- NODAL (nodal growth differentiation factor)
- OPRD1 (opioid receptor delta 1)
- PAH (phenylalanine hydroxylase)
- PTEN (phosphatase and tensin homolog)
- NR2F2 (nuclear receptor subfamily 2 group F member 2)
- TGFB2 (transforming growth factor beta 2)
- CDK13 (cyclin dependent kinase 13)
- HAND1 (heart and neural crest derivatives expressed 1)
- HAND2 (heart and neural crest derivatives expressed 2)
- WASF2 (WASP family member 2)
- PDLIM5 (PDZ and LIM domain 5)
- DAAM1 (dishevelled associated activator of morphogenesis 1)
- EFEMP2 (EGF-like fibulin extracellular matrix protein 2)
- CHDH (choline dehydrogenase)
- ADAP2 (ArfGAP with dual PH domains 2)
